Disease: nemaline myopathy 8
Species: Homo sapiens
Database: Rat Genome Database disease ontology annotations
Description: A nemaline myopathy characterized by fetal akinesia or hypokinesia, followed by contractures, fractures, respiratory failure, and swallowing difficulties apparent at birth that has material basis in homozygous or compound heterozygous mutation in the KLHL40 gene on chromosome 3p22.
Identifier: DOID:0110930
Synonyms: NEM8; nemaline myopathy 8, autosomal recessive
Parent terms: is a autosomal recessive disease; is a nemaline myopathy
Evidence codes: IAGP association of genotype and phenotype; ISS sequence or structural similarity

Genes annotated directly (1):
- KLHL40 (kelch like family member 40): IAGP from ClinVar; IAGP from OMIM; IAGP from ClinVar PMID:16199547; 8 more
